Organism: Homo sapiens
Source: DisGeNET, all sources
Class: Sign or Symptom

Score 0.3 or more (7):
- GRIN1 (glutamate ionotropic receptor NMDA type subunit 1)
- CP (ceruloplasmin)
- DRD2 (dopamine receptor D2)
- HTR2A (5-hydroxytryptamine receptor 2A)
- OPRM1 (opioid receptor mu 1)
- PDYN (prodynorphin)
- PPP1R1B (protein phosphatase 1 regulatory inhibitor subunit 1B)

Score 0.1 to 0.3 (10):
- CAMK4 (calcium/calmodulin dependent protein kinase IV)
- KMT2A (lysine methyltransferase 2A)
- PRKRA (protein activator of interferon induced protein kinase EIF2AK2)
- CDK13 (cyclin dependent kinase 13)
- PIGQ (phosphatidylinositol glycan anchor biosynthesis class Q)
- KMT2B (lysine methyltransferase 2B)
- DEAF1 (DEAF1 transcription factor)
- GFM2 (GTP dependent ribosome recycling factor mitochondrial GFM2)
- PGAP3 (post-GPI attachment to proteins phospholipase 3)
- SLC13A5 (solute carrier family 13 member 5)

Score below 0.1, mostly text-mined (20):
- TOR1A (torsin family 1 member A)
- GNAL (G protein subunit alpha L)
- THAP1 (THAP domain containing 1)
- CSF1R (colony stimulating factor 1 receptor)
- DCC (DCC netrin 1 receptor)
- CYB5R3 (cytochrome b5 reductase 3)
- GNAO1 (G protein subunit alpha o1)
- HTT (huntingtin)
- NR4A1 (nuclear receptor subfamily 4 group A member 1)
- HTR1A (5-hydroxytryptamine receptor 1A)
- INPP4A (inositol polyphosphate-4-phosphatase type I A)
- ITPR1 (inositol 1,4,5-trisphosphate receptor type 1)
- CYP4F3 (cytochrome P450 family 4 subfamily F member 3)
- PRKD1 (protein kinase D1)
- MAPK3 (mitogen-activated protein kinase 3)
- NTN1 (netrin 1)
- SV2A (synaptic vesicle glycoprotein 2A)
- PPARGC1A (PPARG coactivator 1 alpha)
- PRRT2 (proline rich transmembrane protein 2)
- NUS1 (NUS1 dehydrodolichyl diphosphate synthase subunit)

Disease: Involuntary Movements
UMLS: C0427086
